PMC4689453-pone.0145702.s002.xlsx-Up-regulated genes-Unnamed 1
Homo sapiens, Enrichr library Rummagene signatures

Study: PMC4689453
Set type: gene sets mined from supplementary tables of open-access papers
Resource: https://rummagene.com/

Labelled up (949):
LAMA2, ALOX5AP, TLN1, ARHGAP9, SPN, CCK, CORO1A, PELI3, TBC1D31, ZNF607, CD74, PPP1R18, CD7, PLIN2, POFUT3, RGS2, PSD4, SELPLG, RASAL1, CCR1, APOBR, RNF44, MYL1, P2RX7, ARL4A,
LYZL4, GPR65, IL20RB, SLC7A6, MSC, SLC1A5, VCAM1, RASSF5, APOE, ABCG5, SAMSN1, POU2F1, SPHK1, IL13RA2, MS4A1, SIGLEC24P, TIMELESS, CBL, RANGRF, CD2, RUBCNL, B3GNT4, VAV1, PDZK1P1, CCDC80,
ASGR1, PLAC8, ZBED5, BCL2L1, CDC20, WT1, UPK3A, SLC8A1, NEURL1, FERMT3, F13A1, DKK3, TTLL11, CD27, GAS6, AHNAK, HSPB7, SLC26A8, TIMP4, SUSD3, RCN1, NTN4, CD53, PDLIM7, EIF4EBP1,
NKD2, TTC39B, DDR1, RECK, RPS6KL1, PIK3R5, SLC7A1, ST3GAL4, RASD1, CYTH1, ITGAD, CISH, RGS20, ZNF518B, WIPF1, PRDM1, PDGFRB, DMPK, CCND3, APOA2, ARHGEF2, DYRK3, ATP8B2, USP35, GPR18,
NPR2, BAX, IL7R, VCAN, MAPK14, TRAF5, GZMM, HSP90AA1, NBL1, BATF, CHRNB1, E2F1, ACKR3, PLA2G4A, SLC40A1, FILIP1L, COL6A2, ADCY3, PALLD, KEL, ANGPTL2, CCN2, CD19, RHOJ, NKX2-3,
RNF157, SP140, GALNT18, SLAMF1, TLX1, WNT2B, CDCP2, LMOD2, DUSP2, GEMIN7, SIGLECL1, NOD1, CCNL1, LASP1, KLF1, SPINT1, FGR, IKZF1, FCMR, IGFBP5, MGP, PRDX2, HEY1, RASAL2, CD9,
REM1, GPR162, EGFL8, PLD3, SLC16A3, DNAJB4, CD79A, SPOCK2, SNX5, GJA1, KIAA1755, AKAP13, STX11, CSRP2, ADGRG1, EHBP1L1, MFNG, LHX2, ART4, HSPB1, MFSD2B, DCHS1, KDR, CXCR4, NES,
SNAI2, ZNF366, ADAM19, SFMBT2, IL12RB1, RPIA, PRKCA, OSBP2, TSPAN33, IL2RB, BCORL1, GYS1, DDX11L8, ZNF25, RFTN2, TOMM40L, CYTH4, TINAG, RAC2, BZW2, GALNT10, DISP1, MEF2C, AJUBA, ABCA7,
TLR6, SLA, SLC30A8, ZNF263, NKD1, ZFP90, HYOU1, HEYL, HSP90B2P, PTPRR, LMAN1, IDO1, HVCN1, NOL3, MALT1, SRRM1, MAP4K1, TCAF1, LRRN1, DTNB, REC8, ANXA5, SLC17A9, TMEM200A, UCP2,
CHAC1, IFRD2, ADRA1D, FABP5P3, AK1, UBE2C, SFXN1, PDZK1, STING1, OXSR1, TBC1D9, FXYD2, FYB1, S1PR3, NEDD9, HACL1, SLC39A10, MYCT1, MYH7, GPR171, CLDN6, CCR7, NOTCH1, PTPRF, NCKAP1L,
ACTN1, PREX1, ATP10B, FKBP10, PLAGL1, PLEKHG1, CCL19, PAG1, IL1B, CAV3, CCDC158, BBS9, PRKAR1A, TRAF7, ACTA2, RFLNB, DNM3, G6PC1, ZNF180, PTGER4, STXBP1, ITPKC, KIF3B, GPCPD1, FADS3,
MID2, FSD1L, MYCL, WNT5A, KLF6, ACTR3, LAT, TIMP1, THBS1, CIART, ADORA2A, DDX12P, ARHGAP15, TCF7, EHHADH, P2RY14, DDIT4, CARS2, SPATA6, SPP1, MCF2L, COL17A1, LCP1, TRPC1, ACTN2,
TNFRSF8, GRWD1, KCTD12, HNRNPD, TLN2, TBC1D8, HES1, CLIP2, GYS2, FHDC1, PDZD2, LAT2, KLF11, ST8SIA4, ATF3, DPEP1, LY96, GSN, INPP5J, CYRIB, ATP2A1, BNIP1, SLC1A4, CALML5, ROBO4,
CAMTA2, TCF21, CYTL1, CDC42EP3, SLC2A13, ADAMTS12, ASNS, EFNB2, KCNK10, CPE, RIPOR2, GNB1L, SERPINE1, SH2D3C, TMED8, TMC8, BCLAF3, RHBDF1, FYCO1, FGD1, SULT1B1, TREML1, AMMECR1L, MAPK7, ACOX1,
RBP2, RAB37, PAH, PLAUR, DIXDC1, SYTL1, KIAA1549L, SEMA7A, FBN1, FOXF2, SYNE2, H1-0, BHLHA15, RGCC, AFAP1L2, ITPRIPL1, TNC, CKMT2, JAK3, LRRC32, EVL, SOD3, RGS1, PKIA, GDPD2,
PROKR1, RELT, P3H3, P2RX1, LAPTM5, UMPS, RAP2C, MYH2, MMP19, TCF4, IRAG2, GLIPR1, DYSF, DUSP5, CCND2, ADAMTS2, ISM1, FMNL1, FGD2, HEBP2, AGL, LYN, EDN3, ITGAM, SAMD9L,
PROSER1, CHST2, TMCC2, LUM, SIGLEC1, EPB41L2, PIK3CG, DOK3, NCDN, MRC2, GMIP, POC1A, EMID1, ITGB2, TLR8, RFTN1, ZNF652, SANBR, INTS6L, SOX17, NPY1R, PABPC1L, CDKN2C, GPR183, CD48,
ATAD2, SLC38A4, HIP1, SPPL2A, WAS, CD22, CKAP4, ARHGDIB, SLC38A12, SLC25A37, CRYZL1, STK4, TBC1D1, MINDY4, FXYD5, TREM2, KIF21A, CDC25B, FAM184A, SLC44A2, ABR, TSPYL1, POU6F1, ITGA2B, TBX19,
COL2A1, CFAP69, ARPC1B, RASGRP2, SLC35D4, GRK6, WASF1, SEMA3A, YEATS2, ZNF579, CXCR3, TXNIP, TNFAIP3, NOD2, PLCB2, MFSD2A, RASAL3, CLEC12A, AVPR1A, PARVA, S100A9, CALHM5, PLVAP, RAB27A, SLC6A5,
RREB1, NDRG1, TALDO1, EPS15L1, PTPN6, CABP4, MYOM1, ETFDH, CCL2, IL18BP, FAM174C, FLT3, MGAT3, GPT2, PDLIM3, SEZ6L2, RALGDS, SUSD4, HNF4A, OLFML2A, SEMA3G, HDAC7, SMOX, MYL4, GPR31,
CALD1, NCR3, AMOTL1, HYAL1, NLRP3, TRMT6, ATP2A3, CD72, RERG, HEPACAM, MIS18BP1, GADD45G, ARHGEF10, ASB2, CHST11, SLC7A5, PANK3, MICAL1, FXYD1, ENDOD1, ISYNA1, NOTCH2, FCER1G, TREM1, POU2F2,
FMNL3, NUCB1, CYGB, RPS6KA1, METTL24, FLNA, ZNF341, HMGA1, RASA3, DDAH2, ARHGAP30, KLHL18, CYFIP2, KLF4, LTB, AP5B1, CTSE, SASH3, CCR6, MYH11, MED15, IRF5, UBASH3A, ZNF274, ZNF687,
CD3G, LACC1, INPP5D, EMP3, SIK1, THEMIS2, ITGA4, CAVIN1, VWF, CNTRL, ZYX, ACTG2, AKNA, FIBIN, MSLN, MYH1, RHOH, DAPP1, FABP1, RGS14, KAZALD1, FAM167A, HSPG2, FER1L6, TTBK2,
LPXN, SERPINE2, ZBP1, SUSD1, MADD, TANK, PLEKHA4, SULF2, ARHGAP24, CLIC5, NCF1B, ABI3, TACC3, F2R, TRAK1, N4BP3, ARHGAP10, KALRN, TTLL5, TGFBR2, IRF4, WRAP53, FBLN5, HSP90AA4P, ACOT12,
NCOR2, FABP5, SPARCL1, JRKL, DDX11, NXPE3, MAP7D3, SP140L, C7, NLRP6, DSEL, PHF19, TGFB1, GDF15, GAB2, KCTD5, IRAK3, PLIN5, LY86, PCBP3, LAMB1, PSTPIP1, STEAP2, RNF130, MYO9A,
TET2, SLAMF8, MYCLP1, NEK8, PTGER2, SLC39A3, RGS18, AEBP1, FAR1, GAB4, IRF8, NUP210L, FYN, ACAP1, S100A4, IL27RA, CD44, EDEM1, TRIM3, RASGRP3, TLE3, CD83, EZH2, FAM171A1, PRMT6,
POU2AF1, FGD5, ITPR3, NCF1, FUT8, FGFR1, ASCL4, CBFA2T3, CAPN5, VPREB3, TMEM40, METRNL, PHYHIPL, WDFY4, SPINDOC, RTN4, CHTF18, TBC1D10C, RASSF2, KIF5A, ARL8B, TROAP, SIT1, ELN, CLEC3B,
B4GALT2, DTX1, TLR7, EOGT, MATK, HMOX1, CSGALNACT1, CDK5RAP2, KANK3, ATP13A2, LRRC49, GLYR1, ADCY5, TWF1, PTPRA, PPP1R35, LONP2, AKT3, ENAH, PTPRCAP, ZNF407, PNPLA5, AQP3, FABP4, TIMCC,
GADD45A, MS4A7, COL11A1, SH3GLB2, SLC2A1, VIM, MAML2, CTNNAL1, PLEKHG2, NPNT, ARHGAP27, AGAP2, TUBB2A, ARHGAP45, CFD, THBD, RAB38, LBH, TAF1C, HSPA8, KCNAB1, ZNF414, MTCL2, ZNF182, SLCO3A1,
ITGA8, NPR3, ELMO1, CD3D, TFAP2A, SLC7A2, FCHO1, HSPH1, TNFRSF11A, TSC2, DOCK1, UTP20, TRPM2, CREB3L1, EMP1, HSPA4L, HDAC9, PDE11A, DOK2, ARAP3, ZNF23, LYL1, SLAMF7, FCRL2, NYNRIN,
ST6GALNAC1, HSP90B1, LOXL1, WIZ, TUBB1, BICDL1, PACS1, DOCK11, COL4A2, COCH, PLEK, HPD, TYRO3, OSMR, NIBAN1, CD247, DGKA, TAGAP, FCGBP, MICOS10-NBL1, PEX11G, MKI67, LCP2, COXFA4L2, LGMN,
P2RY13, APBB1, CORIN, BHLHE41, VSIR, FBXO44, ZNF423, ADAM8, CYRIA, SPEG, DCPS, CCDC88A, CSF3R, IL23A, HDC, CRYAA, BTK, ZNF420, MDFIC, FAM107A, MYBL2, TMEM107, EEF1AKMT3, PTCH2, CPVL,
SLC27A6, WDFY3, UCK2, DEF6, GTPBP2, FLI1, MPEG1, SYK, GP9, ANXA6, NIBAN2, LCK, MAPK1IP1L, WTIP, DESI2, STC2, FSCN3, ARHGAP39, HACD4, NOTCH3, TCP1, SPARC, CARMIL2, PDGFRA, CD5,
PTGIS, SLC12A2, COL6A1, LRRC25, FNBP1, DENND2A, MYOM3, ANO1, BAIAP3, MTHFR, SPIC, TPH1, ABCG1, CDH11, SELL, TM4SF1, TTC28, STK17B, TRAF3IP3, LPIN3, PTK2B, DNMBP, CR2, HTRA4, CD3E,
GRK5, IFFO1, SMTNL1, NEK3, PIK3C2B, PAQR6, ME2, TCERG1, NR5A1, HCLS1, TSPYL6, LEF1, AGTPBP1, CACHD1, P2RY6, KIRREL1, SREBF2, CABIN1, TNFRSF1A, LPCAT2, CYTIP, LTBP1, RAB11FIP5, PDE5A, NHSL1,
MAP1B, APBB1IP, NCF2, LTC4S, PPP1R16B, P2RY10, PLEKHA2, DENND4A, ZAP70, CD37, CLOCK, ICOSLG, CDH3, IL21R, MTBP, PIK3CD, KIRREL3, COL1A2, ARPP21, NCF1C, ANKRD44, PIM2, MAMLD1, LIMD2, ATP1B2,
ICOS, LMCD1, PPARG, CAVIN3, NFE2, PRKCB, RPP25, SLC11A2, CD55, KREMEN1, LLGL1, GALNT6, HCK, BLNK, ZNF189, UCP1, CAPN6, NTN1, NIBAN3, ISG20L2, EPOR, ALDH18A1, HFE, FFAR2, SRSF4,
TNFSF18, ZNF532, MYO5A, PALD1, DAPL1, PLCG2, IKZF3, CNDP1, SYNGR1, MARCKSL1, CSF1R, CARD10, CRLF3, SLC39A5, SERPINI1, SLAMF6, POLR3F, EPB41L3, PRICKLE3, NECTIN2, FGFR4, DDR2, NEDD4, ZNF821
